Organism: Sus scrofa
Source: Gene Ontology annotations
Aspect: biological process
Evidence codes: IEA electronic annotation

Genes annotated directly (1):
- TRIM58 (tripartite motif containing 58): involved in, IEA

GO term: regulation of nuclear migration along microtubule
Any process that modulates the frequency, rate or extent of nuclear migration along microtubule.
Identifier: GO:1902838
Synonyms: regulation of microtubule cytoskeleton-dependent nuclear positioning; regulation of microtubule cytoskeleton-dependent nucleus positioning; regulation of microtubule-dependent nuclear positioning; regulation of microtubule-dependent nucleus positioning; regulation of microtubule-mediated nuclear migration; regulation of nuclear migration, microtubule-mediated
Parent terms: is a regulation of organelle transport along microtubule
Regulates: regulates nuclear migration along microtubule
